Organism: Xenopus tropicalis
Source: Alliance of Genome Resources disease annotations
Evidence codes: IEA electronic annotation

Associated genes (1):
- eda (ectodysplasin A): implicated via orthology, IEA based on EDA (Hsa), Eda (Mmu)

Disease: ectodermal dysplasia 1
A hypohidrotic ectodermal dysplasia that has material basis in X-linked recessive mutation in EDA on chromosome Xq13.1.
Identifier: DOID:0111664
Synonyms: anhidrotic ectodermal dysplasia 1; anhydrotic ectodermal dysplasia 1; Christ Siemens Touraine syndrome; CST syndrome; CST syndromes; ECTD1
Parent terms: is a X-linked recessive disease; is a hypohidrotic ectodermal dysplasia
